Gene list: PMC3985622-supp Gkt1394 nar-02019-m-2013-File009.pdf-0-HOXA9 HOXA9
Species: Homo sapiens
Database: Enrichr library Rummagene transcription factors
Study: PMC3985622
Set type: gene sets mined from supplementary tables of open-access papers
Resource: https://rummagene.com/

Genes (15):
- PDAP1 (PDGFA associated protein 1)
- NUP62 (nucleoporin 62)
- PCBP1 (poly(rC) binding protein 1)
- MRPS7 (mitochondrial ribosomal protein S7)
- MPO (myeloperoxidase)
- JMJD1C (jumonji domain containing 1C)
- COXFA4 (cytochrome c oxidase associated subunit FA4)
- KMT2E (lysine methyltransferase 2E (inactive))
- COXFA4L2 (cytochrome c oxidase hypoxia associated subunit FA4L2)
- MGAT2 (alpha-1,6-mannosyl-glycoprotein 2-beta-N-acetylglucosaminyltransferase)
- MBNL1 (muscleblind like splicing regulator 1)
- MED22 (mediator complex subunit 22)
- MLLT10 (MLLT10 histone lysine methyltransferase DOT1L cofactor)
- NUP85 (nucleoporin 85)
- LZTR1 (leucine zipper like post translational regulator 1)
